Gene list: 1,9-Pyrazoloanthrone CTD 00003948
Species: Homo sapiens
Database: Enrichr library DSigDB
Set type: genes related to a drug: targets, kinase assay hits, perturbation signatures and literature links
Resource: http://tanlab.ucdenver.edu/DSigDB/DSigDBv1.0/

Genes (181):
IL6, ALDH1A1, RELA, STK3, MMP12, CDH1, IL12B, RB1, PTEN, MAPK3, CYCS, DAPK3, ALOX5, CD14, CASP4, MAPK8, BID, CLK2, CDKN1A, PPARA, PIM2, TDP1, MMP14, TAT, BCL2,
ABCB1, ICAM1, HSPA9, AQP1, H3-4, CSF2, CCL8, BAG3, VCAM1, BIRC2, CASP6, MDM2, NGF, TP53, NFE2L2, IL1A, XIAP, SERPINE1, AURKB, FGF19, GCLC, DDIT3, PLAUR, MAPK1, CEBPA,
BNIP3, EGFR, APOD, HSF1, SAA1, FASLG, HSPA5, HIF1A, NFKBIA, DIO1, ATF3, VDR, MMP3, CXCL8, MMP9, CASP2, CYP17A1, CDK1, MMP1, BAD, CXCL3, STAT3, CD207, PABPC1, RXRA,
EDN1, HSPA6, CYP19A1, PPARD, CASP8, NR1H3, RPS6KB1, INSR, F2, SCD, SERPINB2, MYC, CYP1A1, PTX3, MAPK9, VEGFA, BCL2L11, SREBF1, POLB, TOP1, F3, FOS, NOS2, CASP3, PARP1,
CYP2D6, KLK7, UGT1A1, PON1, TNF, ELK1, TNFSF10, CASP7, MIF, CEBPD, ATF2, PTGS2, SGK1, APOA1, GCH1, TGFB1, PRF1, BAK1, CSNK1D, STK16, TRHR, FADD, EPOR, ST8SIA3, NAE1,
IFNG, HNF4A, SOD2, TNFRSF10B, HMOX1, GABPA, JUN, MAP3K5, PIM1, FAS, GADD45A, APP, AHR, IL1B, EGF, BAX, FGF7, AKT1, MDM4, PRKCD, EGR1, BCL2L1, MAPK14, CYP1A2, NFKB1,
GADD45B, SULT1A1, MAPK10, NR0B2, CEBPB, CASP9, TERT, MCM2, GCLM, CCND1, UBE2M, DYRK1A, PLAU, CXCL10, AIFM1, CDK2, ERN1, FGF2, MMP13, CAT, MMP2, BDNF, GDF15, CYP3A4, MAP3K1,
CDC25C, CCNB1, ETFA, ITGAM, BIRC5, RAD51
